# sodium channel inhibitor activity

Organism: Drosophila melanogaster
Source: Gene Ontology annotations
Aspect: molecular function
Evidence codes: IBA biological aspect of ancestor

Binds to and stops, prevents, or reduces the activity of a sodium channel.

Genes annotated directly (1):
- Nedd4 (Nedd4): enables, IBA

Identifier: GO:0019871
Parent terms: is a ion channel inhibitor activity; is a sodium channel regulator activity
